Set: regulation of mRNA 3'-end processing (GO:0031440)
Species: Drosophila melanogaster
Database: FlyEnrichr library GO Biological Process 2018
Set type: genes annotated to a Gene Ontology biological process

Genes (9):
Rbp1-like Srp54 SC35 x16 elav SF2 Rsf1 Rbp1 B52
